Compound: PD233299
Species: Homo sapiens
Database: Probes & Drugs

Targets (6):
- MEX-5: biochemical pActivity 5.94
- USP2 (ubiquitin specific peptidase 2): biochemical pActivity 4.55
- KMT2A (lysine methyltransferase 2A): biochemical pActivity 4.85
- POS-1: biochemical pActivity 5.98
- TGR: biochemical pActivity 4.9
- MEN1 (menin 1): biochemical pActivity 4.53
